PMC2957893__F3
Homo sapiens, Harmonizome dataset PFOCR Pathway Figure Associations 2023

Genes in one pathway have complex "net" interactions, which should be taken into consideration when analyzing proteomics/genomic data (Pathway Figure Optical Character Recognition, )

Study: PMC2957893
Link: https://pfocr.wikipathways.org/figures/PMC2957893__F3.html
Set type: pathway

Genes (7):
ATM, CDH1, CDK1, CDK4, CDK6, MDM2, PCNA
